# COMMON CAROTID INTIMA-MEDIA THICKNESS

Organism: Homo sapiens
Source: Enrichr library GWAS Catalog 2025
Set type: genes mapped to variants associated with a trait
Resource: https://www.ebi.ac.uk/gwas

Genes (9):
ATP8A2, DTWD2, EXT1, MAT2B, MED30, PPP1R14C, RGSL1, SESN3, SLU7
